# prenylated protein tyrosine phosphatase activity (GO:0004727)

Organism: Homo sapiens
Source: miEAA, GO Annotations indirect mature

microRNAs (53):
- hsa-let-7c-5p
- hsa-miR-192-5p
- hsa-miR-106b-5p
- hsa-let-7b-5p
- hsa-miR-183-5p
- hsa-miR-34c-3p
- hsa-miR-8485
- hsa-miR-4789-3p
- hsa-miR-4518
- hsa-miR-3664-3p
- hsa-miR-296-3p
- hsa-miR-5011-5p
- hsa-miR-320b
- hsa-miR-6776-3p
- hsa-miR-3065-5p
- hsa-miR-4640-3p
- hsa-miR-483-3p
- hsa-miR-875-3p
- hsa-miR-615-3p
- hsa-miR-362-3p
- hsa-miR-1296-5p
- hsa-miR-6124
- hsa-miR-375-3p
- hsa-miR-6890-3p
- hsa-miR-329-3p
- hsa-miR-551a
- hsa-miR-619-3p
- hsa-miR-877-5p
- hsa-miR-603
- hsa-miR-3529-3p
- hsa-miR-580-3p
- hsa-miR-3148
- hsa-miR-656-3p
- hsa-miR-124-3p
- hsa-miR-382-5p
- hsa-miR-190a-3p
- hsa-miR-1277-5p
- hsa-miR-218-5p
- hsa-miR-331-3p
- hsa-miR-3941
- hsa-miR-6765-3p
- hsa-miR-495-5p
- hsa-miR-92a-3p
- hsa-miR-320a-3p
- hsa-miR-6887-3p
- hsa-miR-1266-5p
- hsa-miR-8064
- hsa-miR-7-5p
- hsa-miR-6770-5p
- hsa-miR-3074-3p
- hsa-miR-495-3p
- hsa-miR-5197-3p
- hsa-miR-145-5p
